# Hypothalamic gonadotropin-releasing hormone deficiency

Organism: Homo sapiens
Source: Enrichr library DisGeNET
Set type: genes associated with a disease
Resource: https://www.disgenet.org

Genes (21):
- ANOS1 (anosmin 1)
- CCDC141 (coiled-coil domain containing 141)
- CHD7 (chromodomain helicase DNA binding protein 7)
- DUSP6 (dual specificity phosphatase 6)
- FEZF1 (FEZ family zinc finger 1)
- FGF17 (fibroblast growth factor 17)
- FGF8 (fibroblast growth factor 8)
- FGFR1 (fibroblast growth factor receptor 1)
- FLRT3 (fibronectin leucine rich transmembrane protein 3)
- HESX1 (HESX homeobox 1)
- HS6ST1 (heparan sulfate 6-O-sulfotransferase 1)
- IL17RD (interleukin 17 receptor D)
- KISS1R (KISS1 receptor)
- NSMF (NMDA receptor synaptonuclear signaling and neuronal migration factor)
- PROK2 (prokineticin 2)
- PROKR2 (prokineticin receptor 2)
- SEMA3A (semaphorin 3A)
- SOX10 (SRY-box transcription factor 10)
- SPRY4 (sprouty RTK signaling antagonist 4)
- TACR3 (tachykinin receptor 3)
- WDR11 (WD repeat domain 11)
